decreased nerve fiber response threshold
Mus musculus, Mouse Genome Informatics, Mammalian Phenotype annotations of single-gene genotypes

reduction in the value at which a stimulus first elicits a recordable response recorded in a single or several nerve fiber(s)

Identifier: MP:0003483
Synonyms: decreased nerve fibre response threshold; reduced nerve fiber response threshold; reduced nerve fibre response threshold
Parent terms: is a abnormal nerve fiber response threshold

Genes whose perturbation gives this phenotype (1):
- Kcna1 (potassium voltage-gated channel, shaker-related subfamily, member 1): Kcna1<tm1Tem>/Kcna1<tm1Tem> PMID:12611922
